GO term: phosphatidic acid biosynthetic process
Species: Caenorhabditis elegans
Database: Gene Ontology annotations
Description: The chemical reactions and pathways resulting in the formation of phosphatidic acid, any derivative of glycerol phosphate in which both the remaining hydroxyl groups of the glycerol moiety are esterified with fatty acids.
Identifier: GO:0006654
Synonyms: phosphatidate biosynthesis; phosphatidic acid anabolism; phosphatidic acid biosynthesis; phosphatidic acid formation; phosphatidic acid synthesis
Parent terms: is a phosphatidic acid metabolic process; is a glycerophospholipid biosynthetic process
Aspect: biological process
Evidence codes: IBA biological aspect of ancestor; IEA electronic annotation

Genes annotated directly (1):
- pld-1 (Phospholipase): involved in, IEA

Genes annotated directly: involved in, IBA (8):
- acl-2 (1-acylglycerol-3-phosphate O-acyltransferase;Putative 1-acyl-sn-glycerol-3-phosphate acyltransferase acl-2)
- abhd-5.1 (Abhydrolase domain-containing protein abhd-5.1)
- dgk-4 (Diacylglycerol kinase)
- lid-1 (AB hydrolase-1 domain-containing protein;Abhydrolase domain-containing protein lid-1)
- dgk-5 (Diacylglycerol kinase;Putative diacylglycerol kinase K06A1.6)
- abhd-5.2 (Abhydrolase domain-containing protein abhd-5.2)
- dgk-3 (putative diacylglycerol kinase 3)
- acl-1 (Putative 1-acyl-sn-glycerol-3-phosphate acyltransferase acl-1)
